Azoarcus sp. CIB: curated Gene Ontology annotations
Source: UniProt-GOA
Evidence codes: EXP inferred from experiment

4-hydroxybenzoate-CoA ligase activity (molecular function, GO:0018859)
- hbdA (3-hydroxybenzoate--CoA ligase): enables, EXP PMID:39216330
